# activating MHC class Ib receptor activity

Organism: Rattus norvegicus
Source: Gene Ontology annotations
Aspect: molecular function
Evidence codes: ISO sequence orthology

Combining with a MHC class Ib protein complex to mediate signaling that activates a lymphocyte.

Genes annotated directly (1):
- Klrc2 (killer cell lectin like receptor C2): enables, ISO

Identifier: GO:0062081
Parent terms: is a MHC class Ib receptor activity
